Structure: pm2
Species: Caenorhabditis elegans
Database: Alliance of Genome Resources curated wild-type expression
Description: second layer pharyngeal muscle cell.
Identifier: WBbt:0003742
Parent terms: is a pharyngeal muscle cell; is a syncytium; part of procorpus

Genes expressed here (17):
- anmt-2 (Nicotinamide N-methyltransferase): (Nematoda Life Stage, in situ reporter) PMID:11997343
- ceh-34 (Homeobox protein ceh-34): (Nematoda Life Stage, in situ reporter) PMID:20713707
- eat-5 (Innexin eat-5): (Nematoda Life Stage, in situ reporter) PMID:19621339
- F01F1.2 (COX assembly mitochondrial protein): (Nematoda Life Stage, in situ reporter) PMID:11997343
- gpa-16 (Guanine nucleotide-binding protein alpha-16 subunit): (Nematoda Life Stage, in situ reporter) PMID:34212858
- inx-10 (Innexin;Innexin-10): (Nematoda Life Stage, in situ reporter) PMID:19621339
- inx-11 (Innexin;Innexin-11): (Nematoda Life Stage, in situ reporter) PMID:19621339
- inx-20 (Innexin): (Nematoda Life Stage, in situ reporter) PMID:19621339
- inx-3 (Innexin-3): (Nematoda Life Stage, in situ reporter) PMID:19621339
- inx-6 (Innexin-6): (Nematoda Life Stage, in situ reporter) PMID:19621339
- inx-7 (Innexin;Innexin-7): (Nematoda Life Stage, in situ reporter) PMID:19621339
- inx-8 (Innexin-8): (Nematoda Life Stage, in situ reporter) PMID:19621339
- inx-9 (Innexin): (Nematoda Life Stage, in situ reporter) PMID:19621339
- lev-11 (Levamisole resistant protein 11;Tropomyosin;Tropomyosin isoforms a/b/d/f;Tropomyosin isoforms c/e): (Nematoda Life Stage, in situ reporter) PMID:11676537
- nas-6 (Metalloendopeptidase;Zinc metalloproteinase nas-6): (Nematoda Life Stage, in situ reporter) PMID:38105444
- rga-3 (Rho-GAP domain-containing protein): (Nematoda Life Stage, in situ reporter) PMID:11997343
- W05B10.4 (Ras-associating domain-containing protein): (Nematoda Life Stage, in situ reporter) PMID:11997343
